# delta DNA polymerase complex

Organism: Aspergillus nidulans FGSC A4
Source: Gene Ontology annotations
Aspect: cellular component
Evidence codes: IBA biological aspect of ancestor; IEA electronic annotation

A multimeric DNA polymerase enzyme complex which differs in composition amongst species; in humans it is a heterotetramer of four subunits of approximately 125, 50, 68 and 12kDa, while in S. cerevisiae, it has three different subunits which form a heterotrimer, and the active enzyme is a dimer of this heterotrimer. Functions in DNA replication, mismatch repair and excision repair.

Genes annotated directly (4):
- ANIA_02446 (putative DNA polymerase delta subunit 4): part of, IBA
- ANIA_07308 (uncharacterized protein): part of, IBA; IEA
- ANIA_07325 (DNA-directed DNA polymerase delta POL3): part of, IBA; IEA
- ANIA_10470 (DNA-directed DNA polymerase delta subunit POL31): part of, IBA; IEA

Identifier: GO:0043625
Synonyms: delta-DNA polymerase complex
Parent terms: is a DNA polymerase complex; is a nuclear protein-containing complex; part of nuclear replisome
